TG(14:0/20:5(5Z,8Z,11Z,14Z,17Z)/18:3(9Z,12Z,15Z))
Homo sapiens, Harmonizome dataset HMDB Metabolites of Enzymes

Link: http://www.hmdb.ca/metabolites/HMDB42864
Set type: metabolite
Association: protein-metabolite associations by manual literature curation
Measurement: association by literature curation

Genes (34):
- APOA1 (apolipoprotein A1)
- APOA4 (apolipoprotein A4)
- APOA5 (apolipoprotein A5)
- APOB (apolipoprotein B)
- APOC3 (apolipoprotein C3)
- APOE (apolipoprotein E)
- CD36 (CD36 molecule (CD36 blood group))
- CEL (carboxyl ester lipase)
- CES1 (carboxylesterase 1)
- CETP (cholesteryl ester transfer protein)
- CPT1A (carnitine palmitoyltransferase 1A)
- CPT1B (carnitine palmitoyltransferase 1B)
- CPT2 (carnitine palmitoyltransferase 2)
- DGAT1 (diacylglycerol O-acyltransferase 1)
- DGAT2 (diacylglycerol O-acyltransferase 2)
- LIPA (lipase A, lysosomal acid type)
- LIPC (lipase C, hepatic type)
- LIPE (lipase E, hormone sensitive type)
- LIPF (lipase F, gastric type)
- LIPG (lipase G, endothelial type)
- LPL (lipoprotein lipase)
- MGLL (monoglyceride lipase)
- MOGAT1 (monoacylglycerol O-acyltransferase 1)
- MOGAT2 (monoacylglycerol O-acyltransferase 2)
- MOGAT3 (monoacylglycerol O-acyltransferase 3)
- MTTP (microsomal triglyceride transfer protein)
- P4HB (prolyl 4-hydroxylase subunit beta)
- PLB1 (phospholipase B1)
- PNLIP (pancreatic lipase)
- PNLIPRP1 (pancreatic lipase related protein 1)
- PNLIPRP2 (pancreatic lipase related protein 2 (gene/pseudogene))
- PNPLA3 (patatin like domain 3, 1-acylglycerol-3-phosphate O-acyltransferase)
- PNPLA4 (patatin like domain 4, phospholipase and triacylglycerol lipase)
- SLC27A1 (solute carrier family 27 member 1)
